Disease: hydranencephaly
Species: Rattus norvegicus
Database: Alliance of Genome Resources disease annotations
Description: A congenital condition where the greater portions of the cerebral hemispheres and CORPUS STRIATUM are replaced by CSF and glial tissue. The meninges and the skull are well formed, which is consistent with earlier normal embryogenesis of the telencephalon. Bilateral occlusions of the internal carotid arteries in utero is a potential mechanism. Clinical features include intact brainstem reflexes without evidence of higher cortical activity. (Menkes, Textbook of Child Neurology, 5th ed, p307)
Identifier: DOID:4626
Synonyms: Cerebral Hemispheres, Absence, Congenital; Congenital Absence of Cerebral Hemispheres; Hemihydranencephaly; Hydranencephaly with Proliferative Vasculopathy
Parent terms: is a anencephaly
Child terms with annotated genes: multinucleated neurons, anhydramnios, renal dysplasia, cerebellar hypoplasia and hydranencephaly (1); proliferative vasculopathy and hydranencephaly-hydrocephaly syndrome (1)
Evidence codes: IEA electronic annotation

Associated genes (1):
- Cep55 (centrosomal protein 55): implicated via orthology, IEA based on cep55l (Dre)

Further genes annotated to more specific terms (1):
Flvcr2
